Disease: Leber congenital amaurosis 16
Species: Homo sapiens
Database: Alliance of Genome Resources disease annotations
Description: A Leber congenital amaurosis that has material basis in mutation in the KCNJ13 gene on chromosome 2q37.
Identifier: DOID:0110118
Synonyms: LCA16
Parent terms: is a autosomal recessive disease; is a Leber congenital amaurosis
Evidence codes: IAGP association of genotype and phenotype

Associated genes (1):
- KCNJ13 (potassium inwardly rectifying channel subfamily J member 13): implicated, IAGP
